microRNA set: positive regulation of proteasomal protein catabolic process (GO:1901800)
Species: Homo sapiens
Database: miEAA, GO Annotations indirect mature

microRNAs (196):
hsa-let-7a-5p, hsa-let-7b-5p, hsa-let-7c-5p, hsa-let-7d-5p, hsa-let-7e-5p, hsa-let-7f-5p, hsa-let-7g-5p, hsa-let-7i-5p, hsa-miR-1-3p, hsa-miR-101-3p, hsa-miR-103a-3p, hsa-miR-107, hsa-miR-1229-3p, hsa-miR-1229-5p, hsa-miR-124-3p, hsa-miR-1250-3p, hsa-miR-128-3p, hsa-miR-1284, hsa-miR-129-5p, hsa-miR-1293, hsa-miR-1297, hsa-miR-1298-3p, hsa-miR-1302, hsa-miR-1303, hsa-miR-1305,
hsa-miR-130b-3p, hsa-miR-130b-5p, hsa-miR-136-5p, hsa-miR-141-5p, hsa-miR-142-3p, hsa-miR-142-5p, hsa-miR-144-3p, hsa-miR-155-3p, hsa-miR-155-5p, hsa-miR-16-5p, hsa-miR-181a-5p, hsa-miR-182-3p, hsa-miR-182-5p, hsa-miR-18a-3p, hsa-miR-190a-3p, hsa-miR-192-5p, hsa-miR-193b-3p, hsa-miR-193b-5p, hsa-miR-194-3p, hsa-miR-196a-5p, hsa-miR-197-3p, hsa-miR-197-5p, hsa-miR-19a-3p, hsa-miR-19b-3p, hsa-miR-202-3p,
hsa-miR-203a-3p, hsa-miR-2052, hsa-miR-21-5p, hsa-miR-214-5p, hsa-miR-215-5p, hsa-miR-216a-3p, hsa-miR-221-3p, hsa-miR-223-3p, hsa-miR-223-5p, hsa-miR-224-5p, hsa-miR-23a-3p, hsa-miR-24-3p, hsa-miR-25-3p, hsa-miR-26a-5p, hsa-miR-26b-5p, hsa-miR-27a-3p, hsa-miR-27b-3p, hsa-miR-296-3p, hsa-miR-297, hsa-miR-29a-3p, hsa-miR-29b-3p, hsa-miR-29c-3p, hsa-miR-3122, hsa-miR-3126-3p, hsa-miR-3132,
hsa-miR-3144-5p, hsa-miR-3161, hsa-miR-3187-3p, hsa-miR-3191-3p, hsa-miR-3192-5p, hsa-miR-3194-3p, hsa-miR-32-5p, hsa-miR-324-5p, hsa-miR-326, hsa-miR-330-5p, hsa-miR-335-5p, hsa-miR-338-3p, hsa-miR-339-5p, hsa-miR-34a-5p, hsa-miR-3529-3p, hsa-miR-363-3p, hsa-miR-363-5p, hsa-miR-3663-3p, hsa-miR-3668, hsa-miR-367-3p, hsa-miR-3681-3p, hsa-miR-374a-5p, hsa-miR-379-3p, hsa-miR-380-3p, hsa-miR-384,
hsa-miR-3907, hsa-miR-3913-5p, hsa-miR-411-3p, hsa-miR-4252, hsa-miR-4257, hsa-miR-4298, hsa-miR-4328, hsa-miR-4425, hsa-miR-4435, hsa-miR-4446-5p, hsa-miR-4458, hsa-miR-4465, hsa-miR-4483, hsa-miR-4495, hsa-miR-4500, hsa-miR-4639-5p, hsa-miR-4651, hsa-miR-4652-5p, hsa-miR-4667-5p, hsa-miR-4678, hsa-miR-4698, hsa-miR-4700-5p, hsa-miR-4701-5p, hsa-miR-4755-3p, hsa-miR-4755-5p,
hsa-miR-483-5p, hsa-miR-484, hsa-miR-486-5p, hsa-miR-498-5p, hsa-miR-5002-5p, hsa-miR-5004-3p, hsa-miR-5006-3p, hsa-miR-5011-5p, hsa-miR-503-5p, hsa-miR-510-3p, hsa-miR-513a-5p, hsa-miR-515-5p, hsa-miR-516b-5p, hsa-miR-519e-5p, hsa-miR-548ag, hsa-miR-548ai, hsa-miR-548ba, hsa-miR-548c-3p, hsa-miR-548s, hsa-miR-556-5p, hsa-miR-5590-3p, hsa-miR-567, hsa-miR-5691, hsa-miR-5693, hsa-miR-5694,
hsa-miR-570-5p, hsa-miR-579-3p, hsa-miR-588, hsa-miR-590-3p, hsa-miR-599, hsa-miR-608, hsa-miR-615-3p, hsa-miR-627-3p, hsa-miR-630, hsa-miR-637, hsa-miR-6507-3p, hsa-miR-6512-5p, hsa-miR-6514-3p, hsa-miR-656-3p, hsa-miR-664b-3p, hsa-miR-670-3p, hsa-miR-6732-5p, hsa-miR-6745, hsa-miR-6748-5p, hsa-miR-6750-3p, hsa-miR-6752-5p, hsa-miR-6756-5p, hsa-miR-6766-5p, hsa-miR-6769a-5p, hsa-miR-6769b-5p,
hsa-miR-6805-3p, hsa-miR-6810-5p, hsa-miR-6811-3p, hsa-miR-6823-5p, hsa-miR-6842-5p, hsa-miR-6847-3p, hsa-miR-6847-5p, hsa-miR-6867-5p, hsa-miR-6883-3p, hsa-miR-7110-5p, hsa-miR-7155-5p, hsa-miR-767-5p, hsa-miR-770-5p, hsa-miR-7852-3p, hsa-miR-8065, hsa-miR-8089, hsa-miR-92a-1-5p, hsa-miR-92a-3p, hsa-miR-92b-3p, hsa-miR-93-5p, hsa-miR-98-5p
